# female germline cyst

Organism: Drosophila melanogaster
Source: Alliance of Genome Resources curated wild-type expression
Further genes annotated only to more specific terms: 824

A cyst of female germ cells interconnected by ring canals. Each cyst originates from a single cystoblast which divides to form 16 cyst cells. These become enveloped in a follicle cell epithelium as they pass through region 2 of the germarium. Cysts that have left the germarium are termed egg chambers.

Genes expressed here (22):
- AGO3 (Argonaute 3): (oogenesis, immunohistochemistry) PMID:21447556
- alpha-Spec (alpha Spectrin): (adult stage, immunohistochemistry) PMID:19850028; (oogenesis, immunohistochemistry) PMID:19850028
- aub (aubergine): (adult stage, immunohistochemistry) PMID:17872506; (oogenesis, immunohistochemistry) PMID:17872506
- bru1 (bruno 1): (oogenesis, immunohistochemistry) PMID:17067567; (adult stage, immunohistochemistry) PMID:17067567
- c(3)G (crossover suppressor on 3 of Gowen): (adult stage, immunohistochemistry) PMID:19850028; (oogenesis, immunohistochemistry) PMID:19850028
- Capr (Caprin): (oogenesis, immunohistochemistry) PMID:22493746; (adult stage, immunohistochemistry) PMID:22493746
- dany (distal antenna-young): (oogenesis, in situ reporter) PMID:27288507
- egg (eggless): (oogenesis, immunohistochemistry) PMID:17164421
- flw (flapwing): (adult stage, in situ reporter) PMID:23936219; (oogenesis, in situ reporter) PMID:23936219
- Mbs (Myosin binding subunit): (oogenesis, immunohistochemistry) PMID:23936219; (adult stage, immunohistochemistry) PMID:23936219
- Myc (Myc): (oogenesis, immunohistochemistry) PMID:19211674; (oogenesis, RNA in situ) PMID:19211674
- Nost (Nostrin): (adult stage, immunohistochemistry) PMID:25413347; (oogenesis, immunohistochemistry) PMID:25413347
- papi (papi): (oogenesis, immunohistochemistry) PMID:21447556
- Pdi (Protein disulfide isomerase): (oogenesis, in situ reporter) PMID:17327273; (adult stage, in situ reporter) PMID:17327273
- Rbfox1 (RNA-binding Fox protein 1): (oogenesis, in situ reporter) PMID:20724451; (oogenesis, immunohistochemistry) PMID:20724451
- rin (rasputin): (adult stage, immunohistochemistry) PMID:24069162; (oogenesis, immunohistochemistry) PMID:24069162
- Rtnl1 (Reticulon-like1): (oogenesis, in situ reporter) PMID:17327273; (adult stage, in situ reporter) PMID:17327273
- scra (scraps): (oogenesis, immunohistochemistry) PMID:19850028; (adult stage, immunohistochemistry) PMID:19850028
- Spt6 (Spt6): (adult stage, in situ reporter) PMID:22174071; (oogenesis, in situ reporter) PMID:22174071
- Sxl (Sex lethal): (adult stage, immunohistochemistry) PMID:17067567; (oogenesis, immunohistochemistry) PMID:17067567
- tmod (tropomodulin): (oogenesis, immunohistochemistry) PMID:19850028; (adult stage, immunohistochemistry) PMID:19850028
- tral (trailer hitch): (adult stage, immunohistochemistry) PMID:17327273; (oogenesis, immunohistochemistry) PMID:17327273

Identifier: FBbt:00007137
Parent terms: is a germline cyst; is a female-specific anatomical entity; part of ovariole
Child terms with annotated genes: cyst cell of ovary (16); nurse cell ring canal (7); egg chamber (838); female germline 16-cell cyst (4)
